# AV node cell action potential

Organism: Mus musculus
Source: Gene Ontology annotations
Aspect: biological process
Evidence codes: IEA electronic annotation; ISO sequence orthology

An action potential that occurs in an atrioventricular node cardiac muscle cell.

Genes annotated directly (3):
- Scn10a (sodium channel, voltage-gated, type X, alpha): involved in, IEA; ISO
- Scn4b (sodium channel, type IV, beta): involved in, IEA; ISO
- Scn5a (sodium channel, voltage-gated, type V, alpha): involved in, IEA; ISO

Further genes annotated to more specific terms (3):
Trpm4 Cacna1c Cacnb2

Identifier: GO:0086016
Synonyms: atrioventricular node cardiac muscle cell action potential; AV node cardiac muscle cell action potential
Parent terms: is a cardiac muscle cell action potential; part of AV node cell to bundle of His cell signaling
Child terms with annotated genes: membrane depolarization during AV node cell action potential (4)
